Gene list: Lissencephaly 1
Species: Homo sapiens
Database: Enrichr library Rare Diseases AutoRIF Gene Lists
Set type: genes associated with a disease
Resource: https://amp.pharm.mssm.edu/geneshot/

Genes (100):
- ADAMTS4 (ADAM metallopeptidase with thrombospondin type 1 motif 4)
- ADCY3 (adenylate cyclase 3)
- AFDN (afadin, adherens junction formation factor)
- ARX (aristaless related homeobox)
- ASPA (aspartoacylase)
- BDNF (brain derived neurotrophic factor)
- BHLHA9 (basic helix-loop-helix family member a9)
- BICD2 (BICD cargo adaptor 2)
- CA1 (carbonic anhydrase 1)
- CALB2 (calbindin 2)
- CALY (calcyon neuron specific vesicular protein)
- CAMTA2 (calmodulin binding transcription activator 2)
- CAPN2 (calpain 2)
- CAV1 (caveolin 1)
- CCDC85C (coiled-coil domain containing 85C)
- CD4 (CD4 molecule)
- CDK1 (cyclin dependent kinase 1)
- CDK5 (cyclin dependent kinase 5)
- CHRNB2 (cholinergic receptor nicotinic beta 2 subunit)
- CLCN5 (Cl-/H+ antiporter 5)
- COIL (coilin)
- COL18A1 (collagen type XVIII alpha 1 chain)
- COMT (catechol-O-methyltransferase)
- CRK (CRK proto-oncogene, adaptor protein)
- CTLA4 (cytotoxic T-lymphocyte associated protein 4)
- DAB1 (DAB adaptor protein 1)
- DCLK1 (doublecortin like kinase 1)
- DCLK2 (doublecortin like kinase 2)
- DCX (doublecortin)
- DDC (dopa decarboxylase)
- DISC1 (DISC1 scaffold protein)
- DPH1 (diphthamide biosynthesis 1)
- DYNC1H1 (dynein cytoplasmic 1 heavy chain 1)
- DYNC1I1 (dynein cytoplasmic 1 intermediate chain 1)
- ECD (ecdysoneless cell cycle regulator)
- EML1 (EMAP like 1)
- EOMES (eomesodermin)
- EPCAM (epithelial cell adhesion molecule)
- EPM2A (EPM2A glucan phosphatase, laforin)
- FER (FER tyrosine kinase)
- FEZ1 (fasciculation and elongation protein zeta 1)
- FLNA (filamin A)
- GID8 (GID complex subunit 8 homolog)
- GRB2 (growth factor receptor bound protein 2)
- GSC (goosecoid homeobox)
- IKBKB (inhibitor of nuclear factor kappa B kinase subunit beta)
- IKBKG (inhibitor of nuclear factor kappa B kinase regulatory subunit gamma)
- IL15 (interleukin 15)
- INTS13 (integrator complex subunit 13)
- KIF2A (kinesin family member 2A)
- KIF5A (kinesin family member 5A)
- KIF5C (kinesin family member 5C)
- KIT (KIT proto-oncogene, receptor tyrosine kinase)
- L1CAM (L1 cell adhesion molecule)
- LRP8 (LDL receptor related protein 8)
- LZTS1 (leucine zipper tumor suppressor 1)
- MAP2 (microtubule associated protein 2)
- MAPRE1 (microtubule associated protein RP/EB family member 1)
- MESP1 (mesoderm posterior bHLH transcription factor 1)
- MKLN1 (muskelin 1)
- MSN (moesin)
- MYC (MYC proto-oncogene, bHLH transcription factor)
- NDE1 (nudE neurodevelopment protein 1)
- NDEL1 (nudE neurodevelopment protein 1 like 1)
- NKX2-2 (NK2 homeobox 2)
- NUDC (nuclear distribution C, dynein complex regulator)
- NUP133 (nucleoporin 133)
- OCRL (OCRL inositol polyphosphate-5-phosphatase)
- OLAH (oleoyl-ACP hydrolase)
- PAFAH1B1 (platelet activating factor acetylhydrolase 1b regulatory subunit 1)
- PAX6 (paired box 6)
- PCDH19 (protocadherin 19)
- PHOX2A (paired like homeobox 2A)
- POLE (DNA polymerase epsilon, catalytic subunit)
- POMC (proopiomelanocortin)
- PRKN (parkin RBR E3 ubiquitin protein ligase)
- PTER (phosphotriesterase related)
- RAN (RAN, member RAS oncogene family)
- RANBP2 (RAN binding protein 2)
- RANBP9 (RAN binding protein 9)
- RARA (retinoic acid receptor alpha)
- RELN (reelin)
- RHO (rhodopsin)
- RHOA (ras homolog family member A)
- SRPX2 (sushi repeat containing protein X-linked 2)
- SRY (sex determining region Y)
- TF (transferrin)
- TLR4 (toll like receptor 4)
- TPO (thyroid peroxidase)
- TRARG1 (trafficking regulator of GLUT4 (SLC2A4) 1 (gene/pseudogene))
- TRPV1 (transient receptor potential cation channel subfamily V member 1)
- TUBA1A (tubulin alpha 1a)
- TUBB2B (tubulin beta 2B class IIb)
- UBE3A (ubiquitin protein ligase E3A)
- VLDLR (very low density lipoprotein receptor)
- WDR62 (WD repeat domain 62)
- WNT1 (Wnt family member 1)
- YWHAE (tyrosine 3-monooxygenase/tryptophan 5-monooxygenase activation protein epsilon)
- ZW10 (zw10 kinetochore protein)
- ZWILCH (zwilch kinetochore protein)
